GO term: Noc1p-Noc2p complex
Species: Bos taurus
Database: Gene Ontology annotations
Description: A heterodimer associated with 90S and 66S preribosomes. Predominantly, but not exclusively, nucleolar; involved in ribosomal large subunit biogenesis.
Identifier: GO:0030690
Parent terms: is a Noc complex; part of 90S preribosome; part of preribosome, large subunit precursor
Aspect: cellular component
Evidence codes: IBA biological aspect of ancestor

Genes annotated directly (1):
- NOC2L (NOC2 like nucleolar associated transcriptional repressor): part of, IBA
